# PMC2705893__F1

Organism: Homo sapiens
Source: Harmonizome dataset PFOCR Pathway Figure Associations 2023
Set type: pathway

Protein kinase Cι: human oncogene, prognostic marker and therapeutic target (Pathway Figure Optical Character Recognition, )

Genes (9):
EGFR, RAC1, PAK1, MYC, SRC, HGF, MET, EGF, BAD

Study: PMC2705893
Link: https://pfocr.wikipathways.org/figures/PMC2705893__F1.html
